Organism: Rattus norvegicus
Source: Alliance of Genome Resources disease annotations
Evidence codes: IEA electronic annotation

Associated genes (12):
- RT1-Bb (RT1 class II, locus Bb): implicated via orthology, IEA based on HLA-DQB1 (Hsa)
- Igfbp3 (insulin-like growth factor binding protein 3): marker via orthology, IEA based on IGFBP3 (Hsa)
- RT1-Db1 (RT1 class II, locus Db1): implicated via orthology, IEA based on HLA-DRB1 (Hsa)
- Mmp9 (matrix metallopeptidase 9): marker via orthology, IEA based on MMP9 (Hsa)
- Grn (granulin precursor): marker via orthology, IEA based on GRN (Hsa) | implicated via orthology, IEA based on GRN (Hsa)
- RT1-B (RT1 class II, locus B): implicated via orthology, IEA based on HLA-DQB1 (Hsa)
- Bche (butyrylcholinesterase): marker via orthology, IEA based on BCHE (Hsa)
- Shh (sonic hedgehog signaling molecule): marker via orthology, IEA based on SHH (Hsa)
- Adamts14 (ADAM metallopeptidase with thrombospondin type 1 motif, 14): implicated via orthology, IEA based on ADAMTS14 (Hsa)
- RT1-Db2 (RT1 class II, locus Db2): implicated via orthology, IEA based on HLA-DRB1 (Hsa)
- Gc (vitamin D binding protein): marker via orthology, IEA based on GC (Hsa)
- Il4r (interleukin 4 receptor): implicated via orthology, IEA based on IL4R (Hsa)

Disease: primary progressive multiple sclerosis
A multiple sclerosis that is characterized by steady worsening of neurologic functioning, without any distinct relapses or periods of remission. The rate of progression may vary over time, with occasional plateaus or temporary improvements, but the progression is continuous.
Identifier: DOID:0050784
Synonyms: PPMS; primary-progressive MS; progressive remittent multiple sclerosis
Parent terms: is a multiple sclerosis
